PIP4K2B
Homo sapiens, miEAA, miRTarBase mature

microRNAs (15):
- hsa-miR-6515-3p
- hsa-miR-5690
- hsa-miR-877-3p
- hsa-miR-99b-5p
- hsa-miR-192-5p
- hsa-miR-6729-3p
- hsa-miR-320a-3p
- hsa-miR-4667-3p
- hsa-miR-5193
- hsa-miR-186-5p
- hsa-miR-6887-3p
- hsa-miR-6881-3p
- hsa-miR-215-5p
- hsa-miR-16-5p
- hsa-miR-218-5p
